Organism: Xenopus tropicalis
Source: Gene Ontology annotations
Aspect: molecular function
Evidence codes: IBA biological aspect of ancestor

Genes annotated directly: enables, IBA (4):
bco1 bco2l bco2 rpe65

GO term: beta-carotene 15,15'-dioxygenase activity
Catalysis of the reaction: all-trans-beta-carotene + O2 = 2 all-trans-retinal.
Identifier: GO:0003834
Parent terms: is a oxidoreductase activity, acting on single donors with incorporation of molecular oxygen, incorporation of two atoms of oxygen
